Organism: Homo sapiens
Source: Harmonizome dataset GO Biological Process Annotations 2015
Set type: biological process

Genes (28):
AKT1, LYPLA1, GCH1, ZDHHC21, PTS, POR, NOS2, NQO1, NOS1, ARG2, GCHFR, NOSTRIN, SLC7A2, CPS1, PRKG2, HSP90AA1, NOS3, CYP1B1, DHFR, CAV1, NOSIP, RORA, DDAH2, P2RX4, WASL,
DNM2, TLR2, SPR

Gene set: nitric oxide metabolic process
The chemical reactions and pathways involving nitric oxide, nitrogen monoxide (NO), a colorless gas only slightly soluble in water. (Gene Ontology, GO_0046209)
Link: http://amigo.geneontology.org/amigo/term/GO:0046209
